PMC9013323-13577 2022 685 MOESM9 ESM.docx-6-DDR2 DDR2
Homo sapiens, Enrichr library Rummagene kinases

Study: PMC9013323
Set type: gene sets mined from supplementary tables of open-access papers
Resource: https://rummagene.com/

Genes (51):
ACACB ADD1 ADGRL4 AMOTL2 CCDC141 CLDN5 CYP4B1 CYP4X1 DENND2A EMCN ERG FZD4 GNAI1 GSTM1 GSTM5 GYS1 HMGCLL1 HOXA2 HOXA5 HTR1F HYAL1 IGFBP1 LIFR LRRN3 MARCO
MESP1 MMRN2 MRAS MYO16 NIPSNAP3A NIPSNAP3B NPR1 OGN PCDH19 PGAP4 PLPP1 PTPN5 RASIP1 SAA1 SAA2 SLC16A7 SMIM10L1 SPP2 SPTBN1 SRPX SYNE3 TBX15 TESC TSPAN7 VIP
WDR3
